# mRNA_TCEA3_19796622

Organism: Homo sapiens
Source: Harmonizome dataset ESCAPE Omics Signatures of Genes and Proteins for Stem Cells
Set type: PubMedID
Association: gene-PubMedID associations by PubMedID of publication reporting gene signature
Measurement: association by data aggregation

Positive association (338):
PCP4L1, ZBTB38, H3C2, FBXL19, PARPBP, SHISA3, GJB5, FUT9, ADRA2B, SEMA6C, DPY19L1, CFAP410, TCERG1L, GCA, PMCH, KLHDC7A, LOC101928220, HEY2, ADGRG5, SHE, MOGAT2, LGI4, FAM170B, MFAP3L, TINAGL1,
DSC2, CRISPLD1, LAX1, LFNG, MYSM1, TNFAIP6, ACTA1, EXPH5, ZNF865, NLRP4, ST8SIA2, B3GNT3, C1QTNF9, ZDHHC15, PRND, KLK5, TMTC3, ODAD4, ACKR2, MC2R, ERN2, KCNQ1OT1, PLXDC2, ESRRB, ZP2,
CHL1, SHANK2, NKX2-4, PCDHA6, LCN8, TASOR, PRDM10, KRT73, GPR17, MBNL3, BOLA1, SEPHS1, VPS37D, HOXA2, ADIPOQ, RGS1, TRIM16, ZNF691, EMX2, MEOX1, NLRP9, CREBRF, ACP7, TFEC, SALL4,
TAF15, CNPY1, NOG, ARRDC5, UBE2K, EID3, DSCR8, ICMT, PPP1R1B, FAM217A, PRUNE2, POF1B, ACTL10, MYL7, S100G, CDX2, PLCD4, TTPA, TAF1, GTF3C1, OSM, TMEM229A, CD22, ITIH3, DSG1,
CTDSPL2, CYP1A2, PRRT4, VTCN1, MCOLN3, ZNF597, SAMD5, CABP1, DLG2, GPR142, GRID2, PRDM16, SCN3A, FCMR, DKK1, SLC15A2, SPRN, ANKS1B, MINDY4, GJB1, ZNF334, MYOT, KLHL30, SERPINB10, TP73,
GGT5, TAGAP, PLA2G4E, SOX7, LCAT, SSX9P, NBEAL1, CACNG4, SNCG, PABPN1L, GCNT3, CD59, CUBN, MS4A14, KCNAB3, MAP1B, NOVA1, ADM2, MOB3C, KREMEN2, APOB, GIP, PROM1, ALOX15, MYL2,
C16orf89, NHS, SLC29A3, UPF2, EPHX3, AMER2, FZD5, SYPL2, HAVCR1, CDK17, TMEM35A, SLC51A, PARD6B, CALHM2, ADAM11, SYT4, FOXA2, C1QL1, SLCO6A1, SCG3, SYT14, PRRC2A, OPN4, CRABP2, IL34,
ART4, DLEU7, LONRF1, USP43, LRRC4, STXBP5L, OR1N1, PIWIL1, KIF13B, CCNK, NHERF4, KLHL3, HINFP, SIK2, KBTBD13, MESP1, SPACA6, DNAH17, COL13A1, CCL20, HECTD2, ACKR4, VWA5B1, TMC5, SERTM1,
TRIM29, IRS1, MANEA, H1-3, POU4F3, VWA1, CDRT4, IL17B, SNORD15A, ASCL2, SLC35F4, CXCL3, PLEKHS1, CSTA, DLGAP3, ZBTB33, SCN2B, FGF8, DGKZ, FOXD4, UBE2U, LCP2, PLB1, NR1H4, CYP4F12,
CCDC89, GALNTL5, PRR19, UNKL, USHBP1, KCTD8, TXNDC17, FBXO43, AKAP3, ADAMTS10, BHLHE41, FRMD4B, DNAJC11, AKR1C3, LRRIQ1, PIWIL4, RSPH4A, CDK15, TERC, LHFPL5, TEAD1, BBOF1, RPE65, COL5A2, FRK,
CDAN1, RALGAPA2, ZNF146, TULP4, NDUFA3, SH2D4B, PRRG4, RAPGEF4, FBXL2, TIPE2, LDLRAD2, TMEM263, OPRL1, ACOX2, PDGFC, LDLRAD4, GCM2, LGALS12, CCDC73, NUCLEOLIN, CA8, PAX2, CACNG8, BATF2, LRRN3,
LHX9, SLC15A1, PELI2, BOC, DLGAP1, SLC1A1, SLC13A4, HRC, KRT79, FAM184B, BRSK1, COMTD1, TLR5, STMN4, GJD2, PHKG1, SH2D1A, PDE4D, CYTL1, TBX20, FXYD4, CRYGB, TIPE3, AEBP2, MACROD2,
NPC1L1, POFUT4, JPH4, RLN3, SGO2, KLHL9, ATP1A4, GPR20, CAPN15, SLC26A9, MFSD12, ASPRV1, USP36, AFG2B, STK32A, ELAVL3, CCER1, CPVL, GPC2, PRSS47P, CXCL10, H2BP2, GLRA2, TRIL, DLGAP2,
TMEM245, HBE1, CSMD2, MCC, C2orf72, DNAI7, WBP2NL, CDK5R2, MYEF2, MYRF, SYNE1, DRAM1, TMPRSS5

Negative association (439):
OR5I1, TAAR2, TSSK1B, KLK7, HAAO, PKLR, CD300C, IL31RA, FOXL1, OR52R1, FHL3, NTNG1, MC3R, GDF10, SLC26A1, S100B, KCNE3, ASPHD1, NXPE2, GUCA1B, DMRTC1B, HAPLN1, SIT1, PANX2, SLC17A7,
DOK3, SP7, FOXO6, TRIM15, LPO, EHD2, LRIT3, MOXD2P, CLDN15, LINGO4, GIMAP7, TMEM247, CIMAP1A, CNTN1, ACTC1, ACSS3, MICAL2, UOX, ITIH4, APOC2, SYCN, NRXN3, G6PC1, OR52N1, PLAAT5,
IFNA6, FSCN3, CCDC9B, CD44, LRMDA, RTP3, AIRIM, SLC35A2, KLK4, TFPI2, EBPL, PPARGC1A, OVOL3, FERD3L, DNM3, SYNGAP1, BHMT, HRG, PAPPA, SCGB3A2, BMP10, DNTT, OR5M8, HOXD11, CATSPERD,
KCNK15, SH2D2A, HPD, CBLN4, RFX8, RIBC2, PCDHGB6, PAPPA2, KRT81, DOCK8, C3AR1, IFNA1, PROK2, DUSP23, SCRT2, C3orf18, NRP2, DIO1, LUZP2, NR1H5P, SNHG14, IGHMBP2, OR10G3, ALS2CL, SERPINA11,
ESRRG, ZNF174, ADAMTS18, ACSM1, PCDHB11, SPRR2E, TEX44, KCNB1, PHOSPHO1, SPOCK3, UGT2B10, EPAS1, OXSR1, LAYN, CACNA1B, DQX1, HIF3A, SPMIP6, TPT1P1, SPRR4, TRIM9, GAB2, PPFIA2, SLC25A21, ANGPTL3,
OR6B1, BPI, NR5A1, OTX2-AS1, CMTM2, KCNE1, PRR5, OR1M1, FUT2, SERPINA5, KRTAP10-10, TPH1, MOGAT1, MBD5, NR3C2, LY6G5B, VWDE, GVINP1, DYNLT5, CNFN, POM121L2, ANK1, TMEM270, SPZ1, SCN2A,
HTR1D, IFNA13, GSTT4, POU6F2, CDH12, PKHD1, FAM50B, SP2, SULT1A1, SEMA4G, SLC6A12, NPVF, SMG6, CAMK4, OBP2A, SLC34A2, CHRNA5, PRSS33, ANKUB1, CA7, FOXC2, DLX6, TBC1D32, GPR161, GABRA5,
CDH6, FCGR2A, PCDHA8, SLC25A34, ZDHHC19, FLG, SPINK7, LALBA, OR2AK2, SLC6A17, MUC6, CD86, FEV, EOMES, PDZRN4, KRTAP5-5, NOCT, CCDC182, GNAO1, CHRM1, CCL7, SEMA6B, CPA5, ECHDC3, P2RX2,
SOFU1, HBZ, IFNL3, HOXD4, KIRREL3, XCR1, MUC20, DISC1, GNAT1, ASIC2, TMEM89, SPAG6, PLXNA1, KCNQ1, KRT34, NME2, SRMS, SULT1C2, ODF4, RNASE1, SLC12A2, ACVRL1, VN1R4, OR8B8, MTNR1B,
KCNK16, NFIX, MPG, PITX3, ALDH8A1, SSTR2, IGHV1-69, SPATA32, PCDHA2, LY86, RTN4R, PAX3, TAT, CRYGA, PCDHGB7, DCST1, TNFSF15, RUNX2, OR2AG2, GLB1L3, GNG4, SCN5A, MARF1, ELN, VIPR1,
OR4D11, GPR139, IRF7, MYH11, IL36B, OR52B4, XKR8, C1QL3, TMC4, TNP2, CHST1, FBXL16, C1QA, FRRS1L, TRPC2, ADAMTS17, SAMD11, CRYGC, ITGB3, OR52A1, DUSP13B, SMPDL3A, RIT2, POU4F2, PROZ,
DNAH5, RDH16, GPR6, BDKRB1, KYNU, AMELX, CHRNE, PRSS37, CACNA2D2, KCNQ3, NAV3, HSD17B2, UNC93A, TMEM273, SCUBE2, RNASE13, OR6P1, GLB1L, OR13D1, CRACR2A, SLC5A2, LCN10, EVX2, DOCK10, SPMIP7,
TBATA, CIB4, CD19, PHF24, KRTAP6-1, OR7A5, PRM2, HMX3, OR6N2, LHFPL2, APOA2, ATRNL1, CCDC198, PPARA, CMKLR1, PCDHGA9, MUCL3, TMEM196, CLDN20, APBA1, EHF, TG, ARSI, ANKK1, MMP28,
FCRLB, LIPF, LRRC4B, FGF16, ACP4, BARHL1, PTAFR, SNAP25, OR2V1, LSMEM1, AADACL2, CST11, CIMIP4, OR8G1, HS3ST3A1, PALM2AKAP2, IGSF9B, C10orf62, CFAP276, PCDHGA12, NHLH1, ARMH1, GABRG1, SEMA3G, OR8K1,
SPRR2G, ZIC4, FNDC9, PNLIPRP2, BIRC7, GUCY2C, DNM3OS, LY6G6F, ADD2, SH3RF2, LENEP, FCHO1, LMAN1L, SAXO4, TCP10L3, MAGIX, AGMO, ETV3L, KRTAP3-2, PCDHGB2, HSPG2, TMEM52, KCNK7, TRPV5, ASGR1,
CMTM1, CASP4, PRR9, MKRN2OS, HFE, ZFAND4, CYP4A11, IQSEC3, CA9, CLDN25, GLRA1, DCT, CCDC87, RTL5, LRRC32, TSPAN15, C1QL4, PCDHB12, CD4, KIAA0513, NR4A3, SEZ6L2, SMR3A, OR5P3, UNC93B1,
LHX6, TPSG1, TEX35, TMC2, FRS3, DRD3, LOC100130301, PCDH15, MS4A18, PLCB2, AIRN, GARIN5B, GALNT5, SLC4A9, SIX3, NRIP2, CRYBA2, PDE7B, CH25H, TRPM3, ARMC12, PCDHA3, GBP5, LY6G6C, YPEL4,
YBX2, PROK1, C8A, DIO3OS, KRTAP9-1, SH2D6, HHAT, NMS, CIMIP1, KCNC3, WNT4, AZGP1, PPP1R26, TRARG1

Study: PMID:19796622
